Organism: Homo sapiens
Source: Enrichr library PFOCR Pathways 2023
Set type: genes read from a pathway figure of a published paper
Resource: https://pfocr.wikipathways.org/

Genes (18):
- C2 (complement C2)
- C3 (complement C3)
- C4A (complement C4A (Chido/Rodgers blood group))
- C4B (complement C4B (Chido/Rodgers blood group))
- C5 (complement C5)
- C5AR1 (complement C5a receptor 1)
- C5AR2 (complement C5a receptor 2)
- C6 (complement C6)
- C7 (complement C7)
- C9 (complement C9)
- CD59 (CD59 molecule (CD59 blood group))
- CD59B
- CR1 (complement C3b/C4b receptor 1 (Knops blood group))
- CRP (C-reactive protein)
- FH (fumarate hydratase)
- FLNB (filamin B)
- PTX3 (pentraxin 3)
- TCN1 (transcobalamin 1)

Gene set: PMC7956994 F1
Study: PMC7956994
